Organism: Drosophila melanogaster
Source: Alliance of Genome Resources curated wild-type expression

Genes expressed here (25):
- Gr33a (Gustatory receptor 33a): (adult stage, in situ reporter) PMID:19765987
- Ir11a (Ionotropic receptor 11a): (adult stage, in situ reporter) PMID:30315166
- Ir20a (Ionotropic receptor 20a): (adult stage, in situ reporter) PMID:30315166
- Ir25a (Ionotropic receptor 25a): (adult stage, in situ reporter) PMID:30315166
- Ir47a (Ionotropic receptor 47a): (adult stage, in situ reporter) PMID:30315166
- Ir52a (Ionotropic receptor 52a): (adult stage, in situ reporter) PMID:30315166
- Ir52b (Ionotropic receptor 52b): (adult stage, in situ reporter) PMID:30315166
- Ir52c (Ionotropic receptor 52c): (adult stage, in situ reporter) PMID:30315166
- Ir52d (Ionotropic receptor 52d): (adult stage, in situ reporter) PMID:30315166
- Ir56a (Ionotropic receptor 56a): (adult stage, in situ reporter) PMID:30315166
- Ir56b (Ionotropic receptor 56b): (adult stage, in situ reporter) PMID:30315166
- Ir56d (Ionotropic receptor 56d): (adult stage, in situ reporter) PMID:30315166
- Ir60c (Ionotropic receptor 60c): (adult stage, in situ reporter) PMID:30315166
- Ir62a (Ionotropic receptor 62a): (adult stage, in situ reporter) PMID:30315166
- Ir67a (Ionotropic receptor 67a): (adult stage, in situ reporter) PMID:30315166
- Ir76b (Ionotropic receptor 76b): (adult stage, in situ reporter) PMID:30315166; (adult stage, in situ reporter) PMID:28099851
- Ir7a (Ionotropic receptor 7a): (adult stage, in situ reporter) PMID:30315166
- Ir7c (Ionotropic receptor 7c): (adult stage, in situ reporter) PMID:30315166
- Ir94e (Ionotropic receptor 94e): (adult stage, in situ reporter) PMID:30315166
- Ir94h (Ionotropic receptor 94h): (adult stage, in situ reporter) PMID:30315166
- mtt (mangetout): (adult stage, in situ reporter) PMID:19564899
- ppk23 (pickpocket 23): (adult stage, in situ reporter) PMID:22915128; (adult stage, in situ reporter) PMID:22438833
- ppk25 (pickpocket 25): (adult stage, in situ reporter) PMID:22915128
- ppk29 (pickpocket 29): (adult stage, in situ reporter) PMID:22915128
- pros (prospero): (pupal stage P6, in situ reporter) PMID:10777805

Structure: metathoracic leg taste bristle chemosensory neuron
Gustatory neuron innervating a metathoracic leg taste bristle. There are between 2 and 4 per bristle (Stocker, 1994).
Identifier: FBbt:00100134
Parent terms: is a leg taste bristle chemosensory neuron
